# palmitoyltransferase activity

Organism: Homo sapiens
Source: Harmonizome dataset GO Molecular Function Annotations 2025
Set type: molecular function
Association: gene-molecular function associations from curated gene annotations
Measurement: association by literature curation

Catalysis of the transfer of a palmitoyl (CH3-[CH2]14-CO-) group to an acceptor molecule. (Gene Ontology, GO_0016409)

Genes (28):
- GLUL (glutamate-ammonia ligase)
- HHAT (hedgehog acyltransferase)
- LRAT (lecithin retinol acyltransferase)
- YKT6 (YKT6 vesicular SNARE protein)
- ZDHHC1 (zDHHC palmitoyltransferase 1)
- ZDHHC11 (zDHHC palmitoyltransferase 11)
- ZDHHC11B (zDHHC palmitoyltransferase 11B (putative))
- ZDHHC12 (zDHHC palmitoyltransferase 12)
- ZDHHC13 (zDHHC palmitoyltransferase 13)
- ZDHHC14 (zDHHC palmitoyltransferase 14)
- ZDHHC15 (zDHHC palmitoyltransferase 15)
- ZDHHC16 (zDHHC palmitoyltransferase 16)
- ZDHHC17 (zDHHC palmitoyltransferase 17)
- ZDHHC18 (zDHHC palmitoyltransferase 18)
- ZDHHC19 (zDHHC palmitoyltransferase 19)
- ZDHHC2 (zDHHC palmitoyltransferase 2)
- ZDHHC20 (zDHHC palmitoyltransferase 20)
- ZDHHC21 (zDHHC palmitoyltransferase 21)
- ZDHHC22 (zDHHC palmitoyltransferase 22)
- ZDHHC23 (zDHHC palmitoyltransferase 23)
- ZDHHC24 (zDHHC palmitoyltransferase 24)
- ZDHHC3 (zDHHC palmitoyltransferase 3)
- ZDHHC4 (zDHHC palmitoyltransferase 4)
- ZDHHC5 (zDHHC palmitoyltransferase 5)
- ZDHHC6 (zDHHC palmitoyltransferase 6)
- ZDHHC7 (zDHHC palmitoyltransferase 7)
- ZDHHC8 (zDHHC palmitoyltransferase 8)
- ZDHHC9 (zDHHC palmitoyltransferase 9)

Link: http://amigo.geneontology.org/amigo/term/GO:0016409
